protein-glycine ligase activity, initiating (GO:0070736)
Homo sapiens, miEAA, GO Annotations indirect mature

microRNAs (1):
- hsa-miR-124-3p
